meshwork
Homo sapiens, Harmonizome dataset GeneRIF Biological Term Annotations

Set type: biological term
Association: gene-biological term associations from literature-supported statements describing functions of genes
Measurement: association by literature curation

Genes (48):
ADRB2, ASB10, BDKRB2, CAPN1, CAV1, CCN2, CLCN2, CLDN3, COCH, CTNNB1, CYP1B1, EPHA4, FAS, FASLG, FOXC1, HSPA5, IL20RB, IL6, IL7R, ITGA4, ITGAV, ITGB1, KCNMA1, LGALS8, LMNA,
LMNB1, MEIS2, MIR146A, MIR200C, MIR204, MIR29B1, MYOC, NR4A1, OPRK1, OPTN, PITX2, POSTN, PRDX6, SBF2, SDC4, SFRP1, SPARC, SRPX, TGFB1, TGFB2, TGM2, TNC, VCAN
